Organism: Mus musculus
Source: miEAA, GO Annotations indirect mature

microRNAs (17):
mmu-miR-706 mmu-miR-1264-3p mmu-miR-139-5p mmu-miR-10a-5p mmu-miR-10b-5p mmu-miR-298-5p mmu-miR-362-3p mmu-miR-205-5p mmu-miR-694 mmu-miR-329-3p mmu-miR-466i-3p mmu-miR-292a-5p mmu-miR-339-5p mmu-miR-3082-5p mmu-miR-665-3p mmu-miR-5135 mmu-miR-290a-5p

microRNA set: 2,4-dienoyl-CoA reductase (NADPH) activity (GO:0008670)
